Organism: Homo sapiens
Source: Harmonizome dataset NURSA Protein Complexes
Set type: protein complex
Association: protein-protein complex associations by identification of protein in complex recovered using IP-MS
Measurement: protein complex by immuno-precipitation followed by mass spectrometry

Genes (274):
RBMXL1 MKI67 HNRNPU HNRNPA1 PLEC RPS7 ENO1 SART1 CLCF1 SPTBN1 MTREX FASN HNRNPD TUBGCP3 SPATA31H1 CPSF6 DLAT GTF3C1 KARS1 HSPA5 DDX5 PPP4C CKAP5 RIF1 PSMB2
DHX38 XRCC6 SEPTIN7 RPL11 MARS1 RFC5 PARP1 PRPF40A TUBA3E EEF1A2 TOP2A HSP90AA1 TBL1Y EIF4H HCFC1 RPL23A ANXA1 NUP107 ESAM BLVRB EEF2 NONO CAND1 HNRNPA3 LDHA
U2AF1 SEPTIN2 SNRNP40 STIP1 DDX46 HNRNPH3 DYNC1H1 RPS8 BABAM2 PPP4R2 RPS6 HSPD1 CCT7 SF3B3 SNRNP200 HSPA8 KIF23 SMARCC2 EEF1B2P3 SEPTIN9 CD2BP2 SF3B4 EXOSC9 POLR1A TBL3
TP53BP1 OGDH HNRNPR RPL3 EIF2S1 CCDC6 RPS3A DHX15 PRPF6 DBT DIDO1 PRKDC PPP2CA RPLP1 CTNNBL1 RPLP0 FLNA XAB2 USP39 RPS3 PRPF19 BAG6 TKT NUDT21 HSPA6
GANAB H2AC8 PCYT2 VIM RUVBL2 SNRPD2 H2BC10 GAPDH RARS1 KHSRP PHGDH NPM1 RPL17P39 EIF4A3 CCT3 RPL4 ANXA2 DDX3Y ZNF598 SPTAN1 GATAD2A EEF1G EPRS1 RANBP9 EFTUD2
ALDOA LARS1 PEBP1 SNRPE PPP4R3A PPP4R3B APEX1 PRDX2 SQSTM1 PPP2R1A PRPF8 YWHAZ DDX23 SNRPD1 PHLDB2 RAVER1 HNRNPF CNOT1 PDIA6 PDHB NUCLEOLIN BCAS2 DCD ACTL6A RBM39
FBXO28 CHD4 CCT2 TCOF1 NPC2 RACGAP1 RPL8 YBX1 PRDX1 ACLY PCBP1 TUBB6 ACTC1 SF3B2 EP400 TCP1 STRN SMARCA5 EIF3B IFI16 RPS2 DDB1 TRIP13 EEF1A1 TOP2B
BCKDHA EIF2S3 SOD1 MDC1 PFN1 SNRNP70 PRPF3 COPZ1 RPL18 TUBA4A TUBB4B CDC5L HNRNPL ASS1 RUVBL1 RCC1 SET HSPB1 DARS1 EEF1E1 HLTF SNW1 SYNCRIP RPL18A TUBB
PDHX SMC3 HSPA4 TIPRL LDHB DHX9 HRNR CSNK1D TRIM28 EPPK1 UBA1 SHCBP1 CRBN SNRPD3 CCT4 FIP1L1 GPI CCT5 TPI1 SFPQ PDHA1 DLD HNRNPK EIF3D MATR3
HSPA4L RPS27A RPS13 YWHAE NUMA1 PSMD5 AHNAK SF3B1 PRPF31 TAGLN2 RFC4 TAF15 FUS SRSF7 PLRG1 RBM25 TUBA1B DYNC1LI1 SNX6 GTF2I LSM2 TPR RPL13 RAD21 DLST
TPM4 PRPF4 DDX17 HNRNPM HSP90B1 SUPT5H RBBP4 AIMP1 HSP90AB1 RPL10A EIF4A2 HSPA9 PUF60 HSPA1L AHCTF1 HNRNPA2B1 HNRNPH1 DDX52 ACTB IARS1 PKM HSPA1B AQR DSP

Gene set: BL1244 (MAML3)
